# methylated-DNA-[protein]-cysteine S-methyltransferase activity

Organism: Rattus norvegicus
Source: Gene Ontology annotations
Aspect: molecular function
Evidence codes: IBA biological aspect of ancestor; IDA direct assay; IEA electronic annotation

Catalysis of the reaction: DNA (containing 6-O-methylguanine) + (protein)-L-cysteine = DNA (without 6-O-methylguanine) + protein S-methyl-L-cysteine.

Genes annotated directly (1):
- Mgmt (O-6-methylguanine-DNA methyltransferase): enables, IDA PMID:15025514; IEA; IBA

Identifier: GO:0003908
Synonyms: DNA-6-O-methylguanine:[protein]-L-cysteine S-methyltransferase activity; MGMT
Parent terms: is a S-methyltransferase activity; is a protein methyltransferase activity
